Organism: Homo sapiens
Source: miEAA, GO Annotations indirect mature

microRNAs (171):
hsa-let-7a-5p, hsa-let-7b-5p, hsa-let-7c-5p, hsa-let-7d-5p, hsa-let-7e-5p, hsa-let-7f-5p, hsa-let-7g-5p, hsa-let-7i-5p, hsa-miR-101-5p, hsa-miR-106a-5p, hsa-miR-106b-5p, hsa-miR-10a-5p, hsa-miR-10b-5p, hsa-miR-1227-3p, hsa-miR-1229-3p, hsa-miR-122b-5p, hsa-miR-124-3p, hsa-miR-1247-3p, hsa-miR-125a-5p, hsa-miR-125b-5p, hsa-miR-1287-5p, hsa-miR-129-5p, hsa-miR-1292-3p, hsa-miR-130b-3p, hsa-miR-142-3p,
hsa-miR-143-3p, hsa-miR-150-5p, hsa-miR-16-5p, hsa-miR-17-5p, hsa-miR-1827, hsa-miR-183-5p, hsa-miR-186-3p, hsa-miR-18b-3p, hsa-miR-1910-3p, hsa-miR-192-5p, hsa-miR-193b-3p, hsa-miR-197-3p, hsa-miR-1976, hsa-miR-202-3p, hsa-miR-20a-5p, hsa-miR-20b-5p, hsa-miR-215-3p, hsa-miR-215-5p, hsa-miR-219b-3p, hsa-miR-221-3p, hsa-miR-24-3p, hsa-miR-2467-3p, hsa-miR-26b-5p, hsa-miR-27a-3p, hsa-miR-302a-3p,
hsa-miR-302b-3p, hsa-miR-302c-3p, hsa-miR-302d-3p, hsa-miR-302e, hsa-miR-3155a, hsa-miR-3155b, hsa-miR-3157-3p, hsa-miR-3159, hsa-miR-3160-3p, hsa-miR-3171, hsa-miR-3176, hsa-miR-3177-5p, hsa-miR-3194-3p, hsa-miR-324-5p, hsa-miR-335-5p, hsa-miR-342-3p, hsa-miR-34a-5p, hsa-miR-3612, hsa-miR-3613-3p, hsa-miR-3672, hsa-miR-3686, hsa-miR-3714, hsa-miR-372-3p, hsa-miR-373-3p, hsa-miR-374b-5p,
hsa-miR-377-5p, hsa-miR-378a-3p, hsa-miR-378j, hsa-miR-3921, hsa-miR-3927-3p, hsa-miR-3929, hsa-miR-423-5p, hsa-miR-4252, hsa-miR-4257, hsa-miR-4279, hsa-miR-4280, hsa-miR-4294, hsa-miR-431-5p, hsa-miR-4438, hsa-miR-4458, hsa-miR-4478, hsa-miR-4484, hsa-miR-4487, hsa-miR-4500, hsa-miR-450b-5p, hsa-miR-4519, hsa-miR-4650-3p, hsa-miR-4653-5p, hsa-miR-4668-5p, hsa-miR-4682,
hsa-miR-4691-3p, hsa-miR-4703-3p, hsa-miR-4708-5p, hsa-miR-4710, hsa-miR-4711-3p, hsa-miR-4722-3p, hsa-miR-4725-5p, hsa-miR-4740-3p, hsa-miR-4770, hsa-miR-484, hsa-miR-485-5p, hsa-miR-494-3p, hsa-miR-500b-3p, hsa-miR-5010-3p, hsa-miR-512-3p, hsa-miR-5197-3p, hsa-miR-519a-3p, hsa-miR-519b-3p, hsa-miR-519c-3p, hsa-miR-519d-3p, hsa-miR-520a-3p, hsa-miR-520b-3p, hsa-miR-520c-3p, hsa-miR-520d-3p, hsa-miR-520e-3p,
hsa-miR-520g-3p, hsa-miR-520h, hsa-miR-526b-3p, hsa-miR-548an, hsa-miR-5571-5p, hsa-miR-558, hsa-miR-5691, hsa-miR-590-3p, hsa-miR-592, hsa-miR-6086, hsa-miR-6088, hsa-miR-619-5p, hsa-miR-650, hsa-miR-6504-3p, hsa-miR-6511a-5p, hsa-miR-665, hsa-miR-6727-3p, hsa-miR-6747-3p, hsa-miR-6768-3p, hsa-miR-6773-3p, hsa-miR-6778-3p, hsa-miR-6805-3p, hsa-miR-6819-3p, hsa-miR-6821-5p, hsa-miR-6831-5p,
hsa-miR-6839-5p, hsa-miR-6864-3p, hsa-miR-6869-5p, hsa-miR-6877-3p, hsa-miR-6879-3p, hsa-miR-6884-5p, hsa-miR-7-5p, hsa-miR-7151-3p, hsa-miR-7160-5p, hsa-miR-7162-3p, hsa-miR-769-3p, hsa-miR-769-5p, hsa-miR-7852-3p, hsa-miR-7855-5p, hsa-miR-8055, hsa-miR-874-3p, hsa-miR-924, hsa-miR-93-5p, hsa-miR-944, hsa-miR-95-5p, hsa-miR-98-5p

microRNA set: nucleoside diphosphate kinase activity (GO:0004550)
